# DPRX (divergent-paired related homeobox)

Organism: Homo sapiens
Source: ChEA3 tissue library, hematopoietic
Content: genes co-expressed with the factor in samples of this tissue

Co-expressed genes (300):
HMGN1P37, PTGES3P4, RAC1P3, ATP6V1G1P4, RP4-614C10.1, RP11-1281K21.3, ZNF256, MARK2P12, DPRXP4, RP11-241F15.10, ST3GAL1P1, NAP1L1P2, RP6-191P20.3, FITM1, FNDC8, RPL7L1P9, CTD-2583A14.11, FAM153A, FAM171B, MIS12, HMGN2P8, AC009517.2, RP11-249L12.1, P2RY12, GLYCAM1,
MS4A5, RHOQP3, SRP72P2, RP11-14C10.2, PARP4P1, PLAA, CUL2, AC011933.2, HMGB3P1, FAM90A25P, FAM156A, XRCC6P3, CMTM3, SVIL2P, TOM1L1, PIK3C2G, EMSY, CCDC179, EIF2AK3, ENO2, RP11-367J7.4, H2AZP5, CH507-396I9.7, TNFSF4, REN,
RP11-529K1.3, AC009014.3, TMEM221, DCDC2C, CENPBD2P, HIBCH, RP11-680G24.4, ZNF296, EIF4A3P1, RPL17P49, RP11-375N15.1, RP11-748H22.1, HSPE1P22, DNAJC19P6, RP11-1012A1.4, KRT18P67, EIF2S2P3, PROM1, CRACR2A, AC004985.12, POU5F1P4, RPS24P6, ANGPTL1, RP11-51L5.2, RP11-458I7.1,
RP11-553E24.1, SLC5A5, SEPTIN7P8, RP11-5N19.3, HMGN2P25, DCAF4L1, CPEB2, L3HYPDH, IFNAR2, KANK1, ZNF280B, EEF1A1P21, RP11-509P12.1, DEFB124, GAPDHP67, ARIH2P1, AC017080.1, RPL7P9, PSMC2, INHBB, CYP4A11, RPS12P5, ZNF273, PHKA1, PON1,
HAUS1P2, MIPEPP1, RP11-334A14.2, TNFRSF4, AC096949.1, CTD-2550O8.7, PGAP4, TMEM170B, AC007395.4, ULK4P2, GDPD4, NUTF2, IGHVIII-20-2, AC007229.3, DCAF4, RPL5P6, PTGES3P1, TEDDM1, SUMO2P19, ZNF665, RP11-522B15.6, AC016700.6, HSPE1P5, RP11-382B18.3, SIRAL1,
PRAMEF11, CTC-287O8.1, MRPL52, LRRC61, MEIG1, SLC46A3, PA2G4P1, BTN2A2, RIMBP3B, RP11-15E18.5, OMA1, G3BP1, KDM5B, ST3GAL1, DYNC2I1, UBAP2L, MTCYBP22, PARP1, CD40LG, TP53I3, CASP1, PRSS8, CD99P1, SRP9P1, ACOT4,
MALRD1, UGT1A10, XPNPEP3, RNF216, DAB1, HMGB3P22, EIF4EP1, EEF1GP7, RP11-574M7.2, RP11-1029M24.1, RP11-83J16.3, UCK1, MAGED2, USP16, CTD-2192J16.24, TEX13D, RP13-444K19.1, ARID2, HNRNPA3P8, RP11-278C7.1, CTD-2643K12.1, C10orf95, STRBP, RPL23AP19, NDUFB4P11,
HMGB1P36, FNTB, TMEM101, EMC1, SYNC, RPS15A, ACOT1, SPA17, TRBJ1-5, TESPA1, CFTR, MBD1, BTF3P5, PIGU, MRPL32, RP11-496H15.2, EXD2, HSPE1P6, RP11-680H20.1, NKAIN1P1, RP11-503N18.5, DASS-23B5.1, RP11-163E9.1, ZNF770, RP11-368P15.2,
GPR75-ASB3, RPL7P33, RPL23AP38, RAG2, PSG10P, KIAA2013, PSMC1P3, RRP7BP, AL078584.1, MED12L, ZNF195, RP5-867C24.1, ANO8, MRPL30P1, PSMA4, MRM2, AC005300.5, GIT2, GUSBP9, CMTM1, SLC25A5P2, RIMBP3, AC004069.1, PRDM9, RP11-578C11.2,
TRAF2, SLC35F5, RPL36AP26, RP11-255M6.1, GIMAP2, RP11-632C17__A.1, TOPORS, SKIC8, HSPA8P9, C5orf58, UNK, SLC16A5, GAPT, RP11-465N4.2, POLDIP3, GTF2E1, THEMIS3P, RPL23AP53, TLCD1, GET1, PPIE, MYOZ3, ZNF439, LCA5, AF146191.1,
SUMO1, MS4A4A, RP11-395L14.17, MSRA, PSMD11, SKIDA1, DENND2D, RP11-332E4.1, IFT52, CCDC148, MED4, DCAKD, PWP1, AC087350.1, XRCC6, NDUFAF4P1, GAD1, MED19, FBF1, RSRC1, SPIRE1, H2BC8, CLEC20A, CHODL, FASTKD5,
HMGB1P16, BRD8, ASB11, HM13, SLC25A12, SOX15, MRPL36, RIMKLB, PSMB4, PLXNB1, ELL3, CNOT6, SAMTOR, RP11-62J1.3, HNRNPA3P5, NPM1P10, UPRT, CTD-2194F4.2, AL355480.1, CDK4P1, GTF2B, ARL6IP1, COMMD5, VMA22, HMGB1P47
